# RUVBL2

Organism: Homo sapiens
Source: miEAA, NPInter mature

microRNAs (45):
- hsa-miR-1226-3p
- hsa-miR-1229-3p
- hsa-miR-1253
- hsa-miR-1288-3p
- hsa-miR-141-3p
- hsa-miR-1538
- hsa-miR-1915-3p
- hsa-miR-219a-1-3p
- hsa-miR-223-3p
- hsa-miR-3065-3p
- hsa-miR-3169
- hsa-miR-3186-3p
- hsa-miR-320e
- hsa-miR-324-3p
- hsa-miR-338-3p
- hsa-miR-339-3p
- hsa-miR-34a-3p
- hsa-miR-34b-3p
- hsa-miR-34c-3p
- hsa-miR-362-3p
- hsa-miR-376a-5p
- hsa-miR-4251
- hsa-miR-4292
- hsa-miR-431-3p
- hsa-miR-432-3p
- hsa-miR-4324
- hsa-miR-449a
- hsa-miR-449b-3p
- hsa-miR-449c-3p
- hsa-miR-500a-3p
- hsa-miR-502-3p
- hsa-miR-508-3p
- hsa-miR-517-5p
- hsa-miR-517c-3p
- hsa-miR-526b-3p
- hsa-miR-548q
- hsa-miR-556-3p
- hsa-miR-592
- hsa-miR-597-5p
- hsa-miR-623
- hsa-miR-644a
- hsa-miR-668-3p
- hsa-miR-671-3p
- hsa-miR-766-3p
- hsa-miR-933
